Organism: Mus musculus (genes given as human orthologs)
Source: Harmonizome dataset Allen Brain Atlas Adult Mouse Brain Tissue Gene Expression Profiles
Set type: tissue
Association: gene-tissue associations by differential expression of gene across tissues
Measurement: gene expression by in situ hybridization

High expression (447):
NYX TRIM7 KDM2B PGGHG LRRC69 RETSAT FYTTD1 GTF2A1L ITPKC ARMCX6 TFF3 OR56A3 EFCAB11 S100A9 ALDOC CCDC124 CAND1 DGUOK YPEL5 KRT16 NAPSA JAK2 NOX3 GJB3 IL22RA1
DDX47 NOL9 DBX1 MYOF USP39 NSRP1 INA P2RX5 NUDT11 MRPL18 SGO1 TTF2 TMEM252 HIGD1C TENT5D TTC23L OR2T8 ABRA BRCA2 SNRNP48 RHOV MKRN3 MBNL1 ASB1 ACOT13
TEX35 SYCP3 FNDC8 TIMM23 MTRFR TTC9C YARS1 BBS5 PPP1CB LPP FANCA PGM3 CRISP1 RAB5A NKRF TET2 NDC1 INSL6 ADAM23 PIGQ WEE1 CCDC51 CPEB2 IFT122 COX14
BCAS3 TONSL MMP12 PLD1 SLITRK3 WASHC3 RAB30 DHX36 GSK3B GSTM1 ZSCAN30 TYSND1 BCL2L13 AIP MCF2 SPATA33 PSMD5 IARS2 TMEM165 KLHDC8A ERCC5 TOMM22 PAQR5 BLOC1S6 SVOPL
BPIFB1 TMEM87A THOC7 NCKIPSD RBPJ DNAJC1 INCA1 PHOSPHO2 GGA3 PDE6B TAS2R60 SUN3 FKBP11 PPM1A CD48 COPG2 C1RL NDUFAF5 CCT6A NANOS3 FANCM OSGIN2 IVD SLC27A3 STAT2
TESPA1 PIGY BLOC1S5 MITD1 SLC9D1 TRMO MIX23 RHBDD1 AKAP8 SMG8 GJD3 RND1 MRPS33 EIF2AK1 UBE2V2 AP1G2 PTGER2 PRDX2 CHRAC1 MDH1B GGCT COASY RTN2 TMIGD1 AP2M1
VPS29 SCN4A SLC29A2 LYPD6B TMEM207 EID3 NSMAF MTMR2 CASP14 BATF GARIN5A BRI3BP GTPBP3 RASSF5 POLR3A SUSD1 MTO1 MAP2K2 CASP9 TMEM132C MOB2 FBXW10 ZDHHC19 TAF4 WDR11
TMPRSS12 ORAI1 ZFP3 NDOR1 VPS33B ABRAXAS2 CSGALNACT2 DDX59 DDX3X TRNT1 TRIM59 GLRX SRP19 SYNCRIP COQ7 MNX1 RPUSD4 TMEM81 SLC36A4 FAM78B TOR2A IFNG MARCHF10 SPSB2 KLHL29
DUS2 EPRS1 CHIC2 EHF RNF128 BLMH EPG5 CLDN22 SDHAF3 PARG NAP1L4 PPEF1 SLC40A1 ACAD11 NECAP1 AAMDC DGCR2 NFS1 SNN AMER1 PLCXD3 SCN9A HPN SMU1 CNST
PLEKHF2 PIF1 NIPBL DTX3L HPS3 OXLD1 SAE1 BRAT1 NDFIP1 AFG2A PLEKHA8 GOLGA4 FOXJ3 BICD1 PTCD2 DGLUCY SLC16A12 TMEM216 LDAH ATAD2B ZNF707 C14orf119 RAVER1 SUPT16H SHKBP1
MRPL21 TTC38 EYA3 SLC4A9 TMEM62 USP48 FSIP2 RD3 MED30 ERAL1 CEP43 RRAGA CHD9 TMEM256 GLRB SCAMP3 RECQL5 ERMP1 CCDC92 OASL WDR7 DCTN3 ZC2HC1A DCP2 DPM2
PSTK NBEAL2 FANCD2OS HGSNAT FMO3 POLR2J EHHADH KLF1 TBXT KCNA3 MTF2 MYO1A B3GAT3 RGS13 CLRN3 RIDA ZNF143 BCL2 MISO1 RAP2C BBS4 CDR2L ENO3 TXLNG FBXO31
PAX1 DCP1B PDCD2 ZDHHC20 FBXO33 AQP11 SPDL1 HNRNPH2 NXPE3 PPA2 TBXAS1 CREBL2 AMPD2 LINGO4 SPG11 HELQ MYO1G NUDT22 YTHDC2 HLCS EDN3 PIK3CA CCDC184 STK31 PEX13
GPHN PLXNA1 NUDT15 C1orf159 ESYT1 SMYD5 TMEM208 DIPK1A ZCCHC17 HEXIM2 ACTB ABCF2 OR4B1 AARS1 KPLCE PCDHB16 ELMOD1 GTF3C6 NDUFA3 SLC45A1 GSDME ISCU HAGHL MAEL TBC1D31
ASB13 SMARCE1 PDRG1 PGCKA1 MAPK8IP1 EBAG9 GRK4 RNF220 KIF26B PALS1 RAB33B KRT28 PHB2 CCDC174 EMILIN3 MRPL43 TBX15 PARVA DNAJC5G AMTN NKIRAS1 PRSS42P BAP1 ESD RAPGEF6
DDX21 GPT2 HSPA9 SOX21 CHCHD2 BOD1 ZNF398 STK39 MNS1 RASSF4 CYSRT1 ANKS3 KIN NSUN4 ZNF384 EXD1 BLTP3B SURF2 GSDMD NACC2 SYTL1 RNF152 GADD45GIP1 MAP1LC3B LGI3
DYNLT3 UBLCP1 PHYKPL TRIM36 VPS37A CAPN15 GFRA4 SPMAP2 TTLL4 AOC3 YES1 OGDHL TICRR NAP1L2 PNKP SMIM19 SYMPK KLHDC10 MUL1 BEND6 RNF7 NUDT4 MRFAP1 MUS81 FASTKD1
LSG1 EIF2B3 DIP2C NDUFV2 XTBD1 TAGLN3 VSX2 KRT222 CRYAB MARCHF5 MAP3K10 AP3S2 UROD HAO1 MPPE1 CLGN ORC4 CHAF1A C4orf50 TBC1D8B SDR39U1 PAQR8

Low expression (330):
MNMIP1, VAMP7, CNOT8, NDP, PSMD8, ZBTB22, KMO, ARID5A, CLDN19, SPATA25, PRELID2, GPR33, BAZ1A, DBX2, SPIC, PBLD, CYP3A7, MCOLN2, GPR15, YPEL1, ELK3, HLF, KIRREL3, MAPK4, MEI4,
DYTN, PKNOX2, SERPINA10, PCDHGA12, SLC16A7, VASH1, MARCHF1, ANG, S100A13, MYLIP, PLPPR1, NIPAL2, SLAMF9, ARL13A, OR6A2, DRC11, AQR, SEC61A1, CACNA1S, CTDSP1, MTARC2, HES5, MMP28, ARHGAP1, FYCO1,
MARCHF4, SERPINB9, NDST1, ERCC8, AQP2, RETN, ZNF616, HS1BP3, CALB1, PCK2, MRO, ZMIZ1, TICAM2, ALAS2, RASAL3, CPED1, C19orf67, CCDC28B, FBXO6, TNIK, MYBPC1, BIK, WIPF1, F10, CPPED1,
DPEP1, OR10P1, TNRC18, SAMD3, NMU, COX7A1, KDM8, CCNG1, C17orf75, SH2D1A, ISLR2, PTPN4, CA12, RTN4RL2, CFAP65, NFE2, MAP7D3, HTR5A, KRT79, C3AR1, MTHFS, BSND, SYCP2, SLC31A2, SLC22A6,
CDT1, CEP57L1, TMEM204, NNMT, RYR1, CLPS, AMOTL2, TASOR, IL5, C11orf65, RASD2, EGFR, UGT2A3, TSLIG2, KCNK5, TTR, ACVR1C, SCUBE3, RFC1, CMTM2, SRGAP1, ARL4A, GRK3, PTGES3L, SPAM1,
RPL27, SNORC, KPTN, CYB5D2, COMMD1, UNC5C, RHOH, PARD6G, CFAP157, SULT1B1, CEP57, TMEM202, DTX3, PCDHGA7, DPYD, ARHGAP31, GLDC, G2E3, OR52J3, HBEGF, IGFN1, ACAP3, ADAM20, ISLR, MGST2,
RTN4RL1, SPHK2, ATP7A, ODAD2, ORMDL2, FRMD6, CTNND1, PCDHGA1, PCDHGA4, PDE6A, FKBP10, CCDC122, FKBP5, PLCB2, GMEB2, FKTN, ICAM5, USP36, FLI1, HDDC3, KLF5, TTPAL, GNG10, TMEM221, OR1J1,
LUM, IL7, TCP11L2, ZDHHC6, ANKS4B, YAE1, SCRN1, LPCAT3, LIMA1, HOXA9, SLC68A1, FOXO1, TRAT1, HAND1, SLC34A3, APBB1IP, SLC66A1, CPA3, ANKDD1B, PAQR6, SLC25A18, FCGBP, ATP6V0D2, RDH5, RBM44,
EHD2, ACADVL, STAG3, NXPH2, SLC44A4, SCNN1A, SVBP, FOXL1, SYT10, AIF1, HOXC12, L3MBTL3, RAB5C, DSTN, MMD, TMEM47, CXCR1, DCAF12L2, GSC, LPAR5, CENPE, OBP2B, MRPL33, CEL, LY6G5B,
ADAMTSL1, SRA1, ARHGEF19, AGMO, ATF5, TMEM91, KLF15, TMEM42, PDE11A, MEF2C, CCL2, DYRK1B, COL4A3, PNP, PHETA2, SAPCD2, LAMC2, PCDHGB6, TNS3, FCGRT, MAD2L2, CNKSR1, GLDN, MAP2K1, CYRIA,
P2RY6, L3HYPDH, CSTF3, ZNF473, KCNG3, LCA5L, ERCC6L, EYA2, KCNIP2, SLC1A3, CELF2, MUC15, PRDX6, HOXA7, GATA2, CTNNB1, GAB3, CACNA1G, NPAS2, PIK3R1, TICAM1, SPATA24, TOM1L1, IRF5, FAM162B,
RREB1, IL23A, CD84, PBXIP1, PARP4, RAMP3, ABHD15, ADGRF2P, RANBP6, GPX6, FER1L5, SLC22A14, HKDC1, MOV10, ITM2B, SH2D6, HIC1, ZNF316, NR3C1, MRC2, FZD3, KCNF1, GLMN, EYA1, SPRN,
SYT8, IL21R, LAMB1, SCARF2, MAS1, LRRK2, DUSP6, FHIT, ITGB3BP, CYB561, SGCE, C1QTNF9B, MERTK, CCDC73, MPP2, OR7A17, AKR1C4, GNAI2, CKMT2, HDC, TMEM100, PRKD2, CCR6, LRCH2, RAMP1,
GLOD4, CCDC159, SLC39A8, FCGR1A, FMN1

Gene set: r2 part of basointermediate reticular formation
